# oligodendrocyte cell fate specification

Organism: Xenopus tropicalis
Source: Gene Ontology annotations
Aspect: biological process
Evidence codes: IEA electronic annotation

The process in which a cell becomes capable of differentiating autonomously into an oligodendrocyte in an environment that is neutral with respect to the developmental pathway. Upon specification, the cell fate can be reversed.

Genes annotated directly (1):
- olig2 (oligodendrocyte lineage transcription factor 2): acts upstream of or within, IEA

Identifier: GO:0021778
Parent terms: is a glial cell fate specification; part of oligodendrocyte cell fate commitment
